Relations of Homo sapiens PRAMEF10 in curated interaction databases, through Pathway Commons

PRAMEF10 interacts with AIP (IntAct/BioGRID) [PMID 28514442, 33961781]; DOK4 (BioGRID) [PMID 33961781]; PRAMEF17 (IntAct/BioGRID) [PMID 28514442, 33961781].